# 1-phosphatidylinositol-4-phosphate 5-kinase activity

Organism: Sus scrofa
Source: Gene Ontology annotations
Aspect: molecular function
Evidence codes: IBA biological aspect of ancestor; IEA electronic annotation; ISS sequence or structural similarity

Catalysis of the reaction: a 1-phosphatidyl-1D-myo-inositol 4-phosphate + ATP = a 1-phosphatidyl-1D-myo-inositol 4,5-bisphosphate + ADP + H+.

Genes annotated directly (8):
- PIP5K1B (phosphatidylinositol-4-phosphate 5-kinase type 1 beta): enables, IBA; IEA
- PIP4K2A (phosphatidylinositol-5-phosphate 4-kinase type 2 alpha): enables, IEA; ISS
- PIP4K2B (phosphatidylinositol-5-phosphate 4-kinase type 2 beta): enables, IEA
- PIKFYVE (phosphoinositide kinase, FYVE-type zinc finger containing): enables, IEA
- PIP5K1C (phosphatidylinositol-4-phosphate 5-kinase type 1 gamma): enables, IBA
- PIP5K1A (phosphatidylinositol-4-phosphate 5-kinase type 1 alpha): enables, IBA; IEA
- PIP5KL1 (phosphatidylinositol-4-phosphate 5-kinase like 1): enables, IBA; IEA
- PIP4K2C (phosphatidylinositol-5-phosphate 4-kinase type 2 gamma): enables, IEA

Identifier: GO:0016308
Synonyms: PIP5K
Parent terms: is a phosphatidylinositol kinase activity
